# spermatogenic failure 82

Organism: Rattus norvegicus
Source: Rat Genome Database disease ontology annotations
Evidence codes: ISO sequence orthology

A spermatogenic failure characterized by multiple morphologic abnormalities of the sperm flagella that has material basis in homozygous mutation in the AKAP3 gene on chromosome 12p13.32.

Genes annotated directly (1):
- Akap3 (A-kinase anchoring protein 3): ISO from OMIM; ISO from ClinVar PMID:25741868

Identifier: DOID:0070581
Synonyms: SPGF82
Parent terms: is a autosomal recessive disease; is a spermatogenic failure
